Organism: Candida albicans SC5314
Source: Gene Ontology annotations
Aspect: molecular function
Evidence codes: IBA biological aspect of ancestor; IEA electronic annotation

Genes annotated directly (2):
- CAALFM_CR10400WA (peptide alpha-N-acetyltransferase complex A subunit): enables, IEA; IBA
- NAT4 (Nat4p): enables, IBA

GO term: protein N-terminal-serine acetyltransferase activity
Catalysis of the reaction: acetyl-CoA + N-terminal L-seryl-[protein] = CoA + H+ + N-terminal Nalpha-acetyl-L-seryl-[protein].
Identifier: GO:1990189
Synonyms: peptide-serine-alpha-N-acetyltransferase activity
Parent terms: is a protein-N-terminal amino-acid acetyltransferase activity
